Disease: agammaglobulinemia 9
Species: Rattus norvegicus
Database: Alliance of Genome Resources disease annotations
Description: An agammaglobulinemia that is characterized by recurrent bacterial infections associated with agammaglobulinemia and absence of circulating B cells and that has material basis in homozygous or compound heterozygous mutation in the SLC39A7 gene on chromosome 6p21.
Identifier: DOID:0081141
Synonyms: Agammaglobulinemia 9, Autosomal Recessive; agammaglobulinemia, autosomal recessive, due to SLC39A7 defect; AGM9; SLC39A7-RELATED CONDITION
Parent terms: is a autosomal recessive disease; is a agammaglobulinemia
Evidence codes: IEA electronic annotation

Associated genes (1):
- Slc39a7 (solute carrier family 39 member 7): implicated via orthology, IEA based on SLC39A7 (Hsa)
